TRAF3IP3
Homo sapiens, Harmonizome dataset Pathway Commons Protein-Protein Interactions

TRAF3 interacting protein 3. The gene encodes a protein that mediates cell growth by modulating the c-Jun N-terminal kinase signal transduction pathway. The encoded protein may also interact with a large multi-protein assembly containing the phosphatase 2A catalytic subunit. Alternative splicing results in multiple transcript variants. [provided by RefSeq, Dec 2013] (NCBI Entrez Gene Database, 80342)

Link: http://www.ncbi.nlm.nih.gov/gene/80342
Set type: interacting protein
Association: protein-protein associations from low-throughput or high-throughput protein-protein interaction data
Measurement: association by data aggregation

Genes (83):
LPAR2, HDAC4, PPP2CA, EPHB6, DROSHA, OSBPL1A, E2F3, HNF1A, NKRF, KMT2B, WDR35, HDAC9, MED23, MTMR6, BCL6, CSMD1, PPP2R1A, OLA1, ZNF443, KIF13B, DNAH9, ATG16L1, MOB4, STRIP1, ERCC5,
TRAF3, IDI2, SIKE1, LPAR4, PARP12, STRN, STRN3, STRIP2, ARHGAP35, PANX3, UBC, CCT5, YY1, TBL1XR1, ATF7, HELZ2, PLPP3, STRN4, ELF1, SPEN, ARID1A, DDX6, HDAC5, LSM1, PDCD10,
FGFR1OP2, DYNLL1, SAE1, TNFRSF8, CCT8, PPP2R1B, WNK4, TCP1, CCT3, ZMYND8, EIF4ENIF1, PCDH9, WNT16, BCL11A, SPTLC2, HSF4, TRIB3, STK25, MAPK8IP3, EIF2AK3, NCOR2, STK24, CACNA1A, POU2F3, KDM2A,
SMO, SENP7, EHMT1, ARNT2, EBF1, SIN3A, PPARGC1A, UTP6
